endo
Homo sapiens, Harmonizome dataset GeneRIF Biological Term Annotations

Set type: biological term
Association: gene-biological term associations from literature-supported statements describing functions of genes
Measurement: association by literature curation

Genes (9):
EXO1, NEIL1, AIFM1, ENDOG, NEIL2, HLA-F, ALOX15, APEX1, NTHL1
